Signature: Lung_Tomida07_45genes
Species: Homo sapiens
Database: GeneSigDB
Description: Table 1. Genes differently expressed in LNM35 vs. N15
Tissue: Lung
Study organism: Human
Platform: Custom cDNA Array
Source paper: PMID 17260014, Table11

Genes (42):
- METAP2 (methionyl aminopeptidase 2)
- TUBB (tubulin beta class I)
- GLRX (glutaredoxin)
- LGALS3 (galectin 3)
- CKAP4 (cytoskeleton associated protein 4)
- HNRNPA3 (heterogeneous nuclear ribonucleoprotein A3)
- IER3 (immediate early response 3)
- HNRNPUL1 (heterogeneous nuclear ribonucleoprotein U like 1)
- NR4A1 (nuclear receptor subfamily 4 group A member 1)
- KRT18 (keratin 18)
- GNAS (GNAS complex locus)
- WARS1 (tryptophanyl-tRNA synthetase 1)
- TRIP6 (thyroid hormone receptor interactor 6)
- TMSB4X (thymosin beta 4 X-linked)
- SNRPF (small nuclear ribonucleoprotein polypeptide F)
- DARS1 (aspartyl-tRNA synthetase 1)
- DNER (delta/notch like EGF repeat containing)
- TFAP2A (transcription factor AP-2 alpha)
- TUBA3D (tubulin alpha 3d)
- UBA1 (ubiquitin like modifier activating enzyme 1)
- ENO2 (enolase 2)
- TUBA3C (tubulin alpha 3c)
- CLK1 (CDC like kinase 1)
- SLC16A9 (solute carrier family 16 member 9)
- PTTG1 (PTTG1 regulator of sister chromatid separation, securin)
- DLX4 (distal-less homeobox 4)
- GNAI2 (G protein subunit alpha i2)
- SYBU (syntabulin)
- CTSL (cathepsin L)
- DAD1 (defender against cell death 1)
- CDH1 (cadherin 1)
- HSP90AB1 (heat shock protein 90 alpha family class B member 1)
- CPLX2 (complexin 2)
- ALG3 (ALG3 alpha-1,3- mannosyltransferase)
- TUBA4A (tubulin alpha 4a)
- ECH1 (enoyl-CoA hydratase 1)
- MRPS22 (mitochondrial ribosomal protein S22)
- CXCL1 (C-X-C motif chemokine ligand 1)
- FOXC1 (forkhead box C1)
- GARS1 (glycyl-tRNA synthetase 1)
- PSMD2 (proteasome 26S subunit ubiquitin receptor, non-ATPase 2)
- SARS1 (seryl-tRNA synthetase 1)
